# rhombomere 3

Organism: Mus musculus
Source: Enrichr library Allen Brain Atlas
Set type: genes expressed above or below the brain average in a brain structure
Resource: http://www.brain-map.org/

Up-regulated or higher (301):
A1bg, Abca7, Abhd3, Abraxas2, Acrbp, Adamts14, Adamts2, Adamtsl5, Adss1, Agpat3, Aldh16a1, Allc, Ank1, Ankrd35, Anln, Anxa4, Anxa5, Anxa9, Ap3s2, Apba1, Arhgap9, Atmin, Atp5pf, Bcan, Blmh,
Blvra, Bpifb1, C10ORF88, C14ORF37, C1ORF233, C2ORF42, Ca13, Ca7, Cables2, Cabp7, Cacng1, Capn1, Card9, Carmil2, Cast, Cdca7, Cdh23, Cdh3, Cdhr3, Cdk1, Cdk2ap1, Cdr2l, Cdx4, Cep70, Cgnl1,
Cgrrf1, Chaf1a, Chaf1b, Cish, Clca2, Cldn2, Col27a1, Cops9, Coq7, Crebzf, Crhr1, Crip3, Crot, CST9L, Cstb, Cthrc1, Cyp27a1, Daam2, Dach2, Dbx1, Ddt, Dennd2c, Deptor, Dip2c, Dmp1,
Dmrt3, Dnajc1, Dnd1, Dnlz, Eef1akmt2, Eef1d, Eif2b3, Eif5a2, Elf4, Elmo1, Elmo3, Emilin2, Emx2, Entpd3, Eral1, Erich1, Ermp1, Esrrb, Esrrg, Esyt1, Ethe1, Etv6, Evpl, Fabp3, Fam78b,
Fbln7, Fbxo32, Fbxo40, Fermt3, Fes, Fez2, Fgfr1, Fkbp11, Fkbp7, Fnta, Folr1, Foxd4, Fstl1, Gem, Ggct, Ghrhr, Gjb1, Gldn, Glp1r, Glra4, Glrx5, Gls, Glud1, Gmps, Gpr119,
Gpr137, Grhpr, Gys1, Hapln4, Hccs, Helq, Hif3a, Hmg20b, Hmga1, Hsd17b7, Il13ra2, Il22ra1, Inhbb, Insl6, Iqcj, Irx1, Irx2, Itga9, Itgb5, Kank4, Kcnj13, Kcnj14, Kcnq4, Kctd9, Kera,
KIAA1614, Kif12, Kif5b, Krt16, Lama1, Ldlrap1, Lmod2, LOC101928991, Lrrc27, Lrrc34, Lrrc49, Lrsam1, Marchf2, Mcm3, Mep1b, Minar1, Mrap2, Mrpl47, Ms4a5, Mtap, Mthfd1l, Mto1, Myo1c, Myom3, Nacc2,
Nefl, Neu2, Nherf2, Nhlrc1, Nif3l1, Nipbl, Nr1h2, Nr1h4, Nrm, Oma1, Osbpl5, Osbpl6, Osgin1, P2rx6, P2ry2, Pacsin2, Paics, Pals1, Panx2, Paqr4, Paqr8, Pcbp3, Pdgfrl, Pdlim2, Pex14,
Pfkfb2, Pgghg, Pglyrp2, Pgm3, Phldb2, Phospho2, Pik3r4, Pkn3, Pknox1, Plcd4, Pld1, Plekhf2, Pnpo, Pou2af3, Ppcs, Ppl, Prmt3, Prr5, Prr5l, Pvalb, Pycr3, Qprt, Rab30, Ramac, Rassf6,
Rassf8, Rbak, Rbm6, Renbp, Rassf4, Rinl, Rnd2, Rnf115, Rnf152, Ropn1l, Rorc, Rpgrip1l, Rragb, Rtn2, Sec24a, Sema3e, Senp5, Spp1, Sgpp2, Shcbp1, Shroom1, Sipa1l2, Sla2, Slbp, Slc16a9,
Slc27a4, Slc35h1, Slc36a4, Slc39a14, Slc45a3, Slc4a2, Sostdc1, Spag1, Spr, Sprr3, Sptlc3, St3gal3, St6galnac4, Stat2, Stk3, Stk32a, Surf2, Sytl4, Taf13, Tas1r1, TAS2R7, Tbc1d2b, Tbc1d4, Tbrg4, Tbxas1,
Tff3, Tfpi2, Thrsp, Timm50, Tll1, Tmcc2, Tmem207, Tnn, Tonsl, TPD52L3, Tsen15, Tsen54, Tsfm, Ttc9c, Tubb4a, Ublcp1, Unc5cl, Usp39, Wdr86, Yif1a, Zfp521, Zfyve19, ZNF384, ZNF449, ZNF454,
ZNF764

Down-regulated or lower (300):
Acvr1b, Adam11, Adgrl3, Adra2b, Agap2, Ajap1, Ankra2, Ankrd39, Ap3m2, Ar, Arl4a, Astn1, Atp2b4, Atp8a1, Atxn1, Bcl11b, Btg2, C15ORF41, C1ORF95, C1qc, C1qtnf4, C2cd2l, C4ORF29, C9ORF142, Ca11,
Hpca, Cacna1g, Cacna1h, Cacna2d1, Cacng8, Cadps2, Calb1, Camk2a, Capn10, Casd1, Ccdc82, Cdh10, Cdh11, Cdh13, Cdh9, Cdk5r1, Celf3, Cgref1, Chl1, Chrm1, Cnbp, Cnot3, Cnr1, Cntn3, Cntnap3,
Col25a1, Col4a1, Cpne5, Cpne7, Cpsf7, Crocc, Csf3r, Csmd1, Csmd3, Csrnp3, Ctnnb1, Ctnnd2, Ctxn1, Cxadr, Cxcl14, Cyp46a1, Dagla, Dbn1, Dcaf12l2, Ddost, DEFB116, Dgcr8, Dgkb, Disp3, Dlg2,
Dlk2, Dlx6, Doc2b, Dpp10, Drd2, Dscam, Dscaml1, Dtx3, E2f5, Egr1, Ehd2, Elfn1, Elmo2, Epha4, Erc2, Ets2, Fam120c, Fat3, Fbxl3, FCGR1A, Fxn, Fxyd6, Fxyd7, Fyn, Fzd3,
Gabbr1, Gabra4, Gabrb1, Gad1, Gad2, Galntl6, Gap43, Gas7, Gnai1, Gnai2, Gnb4, Gng2, Gpm6a, Gpr146, Gpr162, Gpr17, Gpr26, Gprasp1, Gria1, Gria2, Grid1, Grik2, Grik5, Grk3, Grm7,
H2ac4, HIST1H2BO, Hmgn1, Hpcal4, Hrh3, Hspa1l, Igsf8, Il1rapl1, Itm2c, Iyd, Jam2, Jph4, Kalrn, Kcnb1, Kcnip2, Kcnj2, Kcnn3, Kcnq3, Kcnt2, Kctd16, Khdrbs2, KIAA1024L, KIAA1107, KIAA2022, Kif24,
Lca5, Ldha, Lhfpl2, Lhx2, Limd2, LOC728392, Lratd1, Lrrc7, Ly6h, Lypd1, Lypd6, Man1a, Matk, Mbd6, Mboat7, Mcfd2, Mef2c, METTL2A, Mmp16, Mmp17, Morf4l2, Mpp2, Mpzl1, Mras, Msl1,
Mtch1, Ncoa5, Necab1, Nedd4l, Nell2, Nlgn2, Nlgn3, Nnat, Nos3, Npas2, Nptx2, Npy, Npy1r, Nxph1, Ogfod1, Osgep, Pacs1, Parp8, Pcdh19, Pcdh20, Pcdha11, Pcdha4, Pcdha5, Pcdha9, Pcdhga10,
Pcdhga11, Pcdhga12, Pcdhga8, Pcdhga9, Pcdhgc4, Pde1a, Pde7b, Pdgfra, Pea15a, Pgrmc1, Phc1, Pisd, Plcb1, Ppic, Ppp1r11, Ppp1r14c, Prkca, Prkcg, Psme1, Ptpn2, Ptpro, Ptprz1, Pum2, Qrich1, Rab3c,
Ralyl, Rapgefl1, Rarg, Rasal1, Rasgef1a, Rcan1, Rcn1, Rgma, Rims3, Rnf114, Rnf215, Rprm, Rxfp3, S100pbp, Safb, Sbf2, Scn2a, Scn3b, Sec61a1, Serp2, Sez6l, Sfpq, Shisa7, Sirpa, Slc1a3, Gda,
Slc2a13, Slc36a2, Slc39a10, Slc6a1, Slitrk1, Smarca1, Sox12, Sox2, Sp4, Spock3, Sprn, St14, St8sia3, Stk32c, Syngap1, Synpr, Syt10, Syt16, Tac1, Tac2, Tef, Timp2, Tmem38a, Tmem91, Tnfaip6,
Tnik, Tnrc6c, Traip, Trpc4, Tsnax, Ttpal, Tub, Tusc3, Unc5d, Unk, Usp27x, Usp30, Vip, Vps33a, Zdhhc17, Zdhhc2, Zfp512b, Zfp523, Zfp57, Zfp608, Zmym5, Zmym6, ZNF3, ZNF483
